Organism: Homo sapiens
Source: Harmonizome dataset HMDB Metabolites of Enzymes
Set type: metabolite
Association: protein-metabolite associations by manual literature curation
Measurement: association by literature curation

Genes (34):
P4HB, CEL, DGAT1, LIPA, APOB, SLC27A1, CPT1A, PNPLA4, MGLL, APOC3, LIPF, MOGAT3, LIPG, PNLIPRP1, APOA4, PLB1, LIPE, CETP, APOA1, APOA5, MOGAT1, CD36, PNLIP, MTTP, CPT1B,
LPL, MOGAT2, PNLIPRP2, CPT2, CES1, APOE, PNPLA3, LIPC, DGAT2

Gene set: TG(20:1(11Z)/20:4(5Z,8Z,11Z,14Z)/20:5(5Z,8Z,11Z,14Z,17Z))
Link: http://www.hmdb.ca/metabolites/HMDB50676
